Organism: Escherichia coli K-12
Source: Gene Ontology annotations
Aspect: molecular function
Evidence codes: IBA biological aspect of ancestor

Genes annotated directly (1):
- ispU (ditrans,polycis-undecaprenyl-diphosphate synthase): contributes to, IBA

GO term: ditrans,polycis-polyprenyl diphosphate synthase [(2E,6E)-farnesyl diphosphate specific] activity
Catalysis of the reaction: (2E,6E)-farnesyl diphosphate + n isopentenyl diphosphate = a di-trans,poly-cis-polyprenyl diphosphate + n diphosphate.
Identifier: GO:0045547
Synonyms: dehydrodolichyl diphosphate synthase activity
Parent terms: is a prenyl diphosphate synthase activity
Child terms with annotated genes: ditrans,polycis-undecaprenyl-diphosphate synthase [(2E,6E)-farnesyl-diphosphate specific] activity (1)
